# RMS-YM

Organism: Homo sapiens
Source: Enrichr library DepMap CRISPR GeneDependency CellLines 2023
Set type: genes whose CRISPR knockout reduces the fitness of a cancer cell line
Resource: https://depmap.org/

Genes (552):
NDUFA13, TRMT10C, CEP43, MMGT1, EPN3, NDUFA8, MRPL54, DNAJA1, TRA2A, CD2BP2, MICOS10, SACK1C, GOLGA6D, SEPSECS, PDCL, HSD17B10, NABP2, FANCM, PPME1, TM2D2, INTS13, CEP295, EEFSEC, RPUSD4, MRPS6,
UBA5, SREK1, YME1L1, RAC3, XRCC2, NDUFAF4, TCERG1, COA6, COA3, LIAS, ENPP7, MRPS33, MRPL47, PFDN4, MYF5, SCNM1, TOMM70, ZEB2, TGFBRAP1, COX6C, HDAC1, LIG1, EXOC8, NDUFAF5, DYNLT4,
MRPS27, ATXN10, NISCH, SETDB1, MIMS1, CEP135, XRCC4, NDUFV2, CFDP1, CLPP, RMI2, ATP5PF, BECN1, RPIA, KRAS, EGR2, ZFC3H1, EMC4, ZRANB2, UFL1, CARS2, TMEM242, NDUFAF7, KLF16, RTN4IP1,
PIK3CA, HNRNPA1, PARS2, SNRPA, H2BC18, GPATCH1, HPCAL4, ATP5ME, ATP5MGL, TWNK, ZNF143, SFTPB, C1D, POC1A, ACAD9, TXNRD1, NOSIP, TACC3, STOML2, UQCC2, SLC35B2, FAR2, MRPL14, MCMBP, RNF40,
C18ORF21, GATAD2A, POLG, COX4I1, RPUSD3, COQ2, MRPS30, MRPS25, FERMT2, STRIP1, MED19, STAG2, KDM8, CPD, AARS2, HUS1, UQCR10, THAP12, MED10, DROSHA, MRPS18B, UQCRQ, LEMD2, TWF1, COA7,
FAAP24, NDUFS1, UFM1, UBE2V1, ZC3HC1, REV3L, BRCA2, PRORP, MIIP, OTUD5, JUND, CREBBP, TADA3, PTCH2, DHX30, MRPL18, SLC4A7, FCHO2, ANKRD52, NDE1, EPC2, PITX2, VPS4A, GLRX5, FOXRED1,
LMNA, RRP36, KLHDC8A, PPIH, SLC25A28, NFU1, PDCD5, UQCR11, MBD3, AP2B1, HEATR6, MBTPS2, ALG8, ARID2, LTB4R, PLPP5, KIAA1143, SEPHS2, ELOF1, COQ3, NOA1, ZNF622, E2F3, RARS2, MRPS18C,
C1QBP, DHX35, EIF3L, HIGD2A, CDC42SE1, MRPS2, PHF23, CLPB, CLPX, EFNA3, ATXN7L3, CDK6, COQ5, SLC31A1, XRCC1, MYBL2, NGRN, RNF168, HNRNPA1L2, IRS1, MRPS31, MRPS26, NDUFV1, ANKRD49, FURIN,
SMARCA4, SLC33A1, TSFM, CAB39, WARS2, PDZK1IP1, FBXO11, HEATR3, HTRA4, MRPL50, ZC3H3, ATP5MC1, DERL2, UBR5, IGF1R, RNF212B, ATP7A, PTBP1, ACD, CCNC, GJA3, ATP23, ELMOD3, MRPL15, MRPS17,
FLII, ATP2C1, THOC6, ZNF593, MRPL23, TMSB10, UBA6, LCMT1, C19orf25, DARS2, PPIAL4G, BAP1, NPB, AURKAIP1, XYLT2, OR8A1, POLE4, CNPY2, DDX1, CENPX, ARMC6, EHMT2, DMRTB1, POGZ, POLR3D,
SUZ12, DRAP1, DNAJB11, MIOS, TSLIG3B, DNAAF5, WNT1, CPM, NARS2, GLRX3, RNF181, SREBF1, HSD17B12, KRTAP5-1, SCO1, CDS2, PALB2, CIP2A, TUBE1, MRPL40, CCDC12, PSMG1, AGAP2, VEZT, BARD1,
MRPL12, GET1, INS, FGFR1, HAO2, SAR1A, NDUFA2, MRM3, TRNAU1AP, MYOD1, DNLZ, PRKRIP1, METTL1, SLC38A2, ATP5PO, RNASEH2C, METTL17, MECR, PHF2, EIF5AL1, MRPL28, PNKP, TMEM150A, SVBP, POLR2M,
NDUFA10, COASY, TACC1, SCAF4, OPA3, CUL2, COX6B1, TEDC1, TKT, RCC1L, OR4K1, AKIRIN1, COX18, HDAC2, SMS, LLPH, KMT5B, GPI, NDUFB8, YPEL1, MTO1, MZT2A, MTRF1L, AASDHPPT, HCCS,
ADSS2, MRPL17, DOLPP1, CAMLG, EMC2, TEFM, TUBD1, H3-3B, DSCC1, GOLGA6B, PBX2, PRDX2, NMNAT1, MRPL16, MARCHF9, ADPRS, DDX28, PARL, STXBP3, PAQR6, USE1, RSPH9, RBM10, YJEFN3, FPGS,
ZNF703, ENO1, PTTG1, MRM2, SPAG5, NDUFB5, UCN, PIK3R4, LUC7L2, UQCC1, RBM5, UBE3D, SDHAF2, PSMB11, ZFX, WDR59, MRPL20, NDUFA1, ZBTB7A, VPS54, SIGLEC11, MRPS35, ALG10B, LDB1, ATP5MG,
CITED4, NUP58, PHGR1, TFB1M, WAC, ISCA1, MRPS9, TMEM41B, COX5B, MRE11, THAP7, INO80C, MRPL46, PET117, CHTF8, PSENEN, HEXIM1, METTL15, POLG2, NDUFAF3, MRPL24, NF1, DLST, FASTKD5, NFKBIE,
UQCRB, POLR1G, TRIT1, SURF4, NDUFS2, HK2, RSAD1, SAXO6, THRA, TIPRL, TXN2, CDIN1, COQ7, LENG1, PSTK, HECTD1, CKS2, EMC1, ATP1B3, MEF2B, MRPL58, EARS2, COA5, NAA35, NSMCE4A,
XPR1, WDR4, C1orf122, DICER1, NDUFB4, CYC1, SETD5, COX10, NDUFA6, COXFA4, CACNB3, HTRA2, EP300, CASC3, FARS2, TADA2A, DPY30, RIF1, TAF5L, BCS1L, LSM12, KHDC4, OST4, TADA2B, PTCD1,
SLC4A1AP, LAGE3, MLX, TIMMDC1, SPCS1, FAM50A, QRSL1, CLDN6, HARS2, CXXC1, ALG5, GATB, NF2, LRRC10, MRPS28, MTFMT, SPICE1, ANKRD11, NR2C2AP, PDCL3, EPOP, SLC25A26, RASA4, EMC6, VPS52,
MED7, NDUFB6, AK2, MYG1, SLIRP, GET4, ATF6, NDUFC1, NSUN4, OXSM, EIF4EBP1, BRCA1, STT3A, BAZ1B, PITRM1, IDH3A, RRAGA, BRAT1, NDUFS3, PPA2, TEDC2, SLC30A9, CAND1, RICTOR, MRPL3,
CEND1, NDUFB11, NXT1, FAM229A, ATPAF2, PROCA1, MRPL48, ERAL1, NUBPL, RCOR2, CA5A, COX11, FAAP100, SEC23A, KAT2A, PTDSS1, MXRA7, TUBG2, CHTF18, INHBE, NAA30, TAF13, NDUFB2, ISYNA1, NFATC2IP,
CENPP, SEC62, LYZ, HAPLN2, MIPEP, C12orf56, SLC25A38, RANBP1, OGA, NSMCE2, BTAF1, GFM1, TXNDC9, GLI1, INTS14, ZNHIT1, POLE3, RNF5, TLCD1, RTTN, SCYL1, ALDOC, C9orf78, RNASEH2A, THRAP3,
KAT6A, CHD8
